Organism: Pseudomonas aeruginosa PAO1
Source: Gene Ontology annotations
Aspect: biological process
Evidence codes: IEA electronic annotation

Genes annotated directly (1):
- PA2341 (maltose ABC transporter ATP-binding protein): involved in, IEA

GO term: maltose transmembrane transport
The process in which maltose is transported across a membrane.
Identifier: GO:1904981
Parent terms: is a maltose transport; is a carbohydrate transmembrane transport
